Structure: truncus arteriosus
Species: Mus musculus
Database: Alliance of Genome Resources curated wild-type expression
Identifier: EMAPA:35887
Parent terms: part of outflow tract distal part
Aspect: anatomical structure

Genes expressed here (17):
- Wnt11 (WNT family member 11): (TS12, RNA in situ) PMID:7547479
- Cd34 (CD34 antigen): (TS14, RNA in situ) PMID:9310481; (TS12, RNA in situ) PMID:9310481; 1 more
- Esrrg (estrogen-related receptor gamma): (TS15, immunohistochemistry) PMID:21138943
- Atp1a1 (ATPase, Na+/K+ transporting, alpha 1 polypeptide): (TS17, RNA in situ) PMID:8203495
- Igf2r (insulin-like growth factor 2 receptor): (TS15, RNA in situ) PMID:1319896
- Prkce (protein kinase C, epsilon): (TS15, immunohistochemistry) PMID:23639204
- Mybpc3 (myosin binding protein C, cardiac): (TS17, RNA in situ) PMID:9440712
- Fbn1 (fibrillin 1): (TS17, RNA in situ) PMID:7744963
- Hapln1 (hyaluronan and proteoglycan link protein 1): (TS17, immunohistochemistry) PMID:17822691
- Itga6 (integrin alpha 6): (TS17, immunohistochemistry) PMID:7583004
- Hspg2 (perlecan (heparan sulfate proteoglycan 2)): (TS17, immunohistochemistry) PMID:12142349
- Gata5 (GATA binding protein 5): (TS15, RNA in situ) PMID:9119112
- Cdh2 (cadherin 2): (TS15, immunohistochemistry) PMID:9240562
- Rspo3 (R-spondin 3): (TS17, knock-in reporter) PMID:16963017; (TS17, RNA in situ) PMID:16963017
- Msx1 (msh homeobox 1): (TS17, RNA in situ) PMID:1353971
- Pitx2 (paired-like homeodomain transcription factor 2): (TS15, RNA in situ) PMID:9708732
- Vcan (versican): (TS17, immunohistochemistry) PMID:17822691
